Organism: Homo sapiens
Source: Enrichr library Orphanet Augmented 2021
Set type: genes associated with a disease
Resource: http://www.orphadata.org/

Genes (102):
ADM5, ALYREF, ASF1B, ATAD3A, BCL2L12, BOP1, C19orf48P, CAD, CCDC137, CDCA4, CHTF18, DAZAP1, DCAF15, DDX11, DDX12P, DDX39A, DDX54, DHX37, DKC1, DNMT1, DUS3L, E2F4, EEF1G, EIF3B, EIF3D,
EIF4A1, ENTR1, FANCG, FBL, FBXL6, HASPIN, HDAC1, ILF3, IMPDH2, IPO4, KIF22, KLHL17, KRI1, LIG1, LMNB2, MCM2, MCM3, MCM5, MCM7, MSTO2P, MTA2, MYBL2, NCAPD2, NDOR1, NOB1,
NOP2, NPM1, NPM3, NSUN2, NUP188, NUP62, PCNA, PES1, POLD1, PPAN, PPIH, PPM1G, PRR22, PTBP1, RACK1, RAVER1, RCC1, RECQL4, REEP4, RPL19, RPL4, RPL7A, RPL8, RPLP0, RPS2,
RPS3, RPSA, RRP9, SHMT2, SNRPA, SNRPB, SRRT, SSRP1, TACC3, TCF19, TCF3, THOC6, TIMELESS, TK1, TRAIP, TRIM28, TRMT1, TWNK, TYK2, VARS1, WDR4, WDR46, WRAP53, XRCC3, YDJC,
ZNF598, ZWINT

Gene set: Lymphomatoid papulosis ORPHA:98842
